Organism: Homo sapiens
Source: Harmonizome dataset GEO Signatures of Differentially Expressed Genes for Diseases
Set type: disease perturbation
Association: gene-disease associations by differential expression of gene following disease perturbation
Measurement: gene expression by microarray

Increased expression (300):
ERCC3, SAFB2, GSR, SAP18, MAPRE1, ALAS1, CCND2, HTATIP2, ARPC2, IL4R, SEC13, RAB8A, TXLNA, TUBG1, GPRC5A, RTN4, RALB, WDR1, WIPI2, PDIA5, ATP1B3, UTP18, EIF2B2, PRKAR1A, GOSR1,
SRP14, SLC22A5, AKR1B10, F2RL1, NECAP1, TPST2, MYB, ETFDH, MORF4L2, UBE2E3, PDCD6, PCMT1, GCH1, TACSTD2, TOMM34, GTF2E2, NQO2, IL15RA, MFAP1, EPCAM, ACTR2, CDK11A, NUP62, NMI, TSC22D1,
SUMO2, UCK2, PLAUR, VDAC1, CEBPD, CDC6, CCNO, PVR, VAMP3, CYP27B1, CREB3, SRP54, ENDOD1, PRDX6, ARPC5, PRSS22, RPP38, LAPTM4A, TSPAN8, TAF7, PLPBP, RALBP1, NCBP2, DKC1, PLPP3,
PTP4A2, CCT5, NAGLU, DNAJB6, EED, CRADD, UBE2L3, CDR2, YIF1A, HMGN1, ITGB5, HEBP2, NDUFAF1, GOLGA3, GINS1, DUSP3, MACROH2A1, PTBP1, XRCC5, H1-6, TACC1, PALLD, SRSF4, ATP1A1, CAP1,
DLAT, CYCS, SDCBP, FEN1, TM4SF1, ENTPD2, TM2D1, GLA, TPM1, ELK1, SERPINB5, PITPNB, EMP2, SBNO2, FAT1, NECTIN2, LAMP1, AREG, GABARAPL2, PHLDA2, NOLC1, RFC5, DPP4, DAZAP2, NFATC2IP,
YKT6, ATP6V1D, EEF1A1, MICB, VOPP1, HLA-A, MBD4, EIF4G2, CNOT4, CLDN4, NFYA, ZFPL1, GLO1, TUBA3D, AMPD2, TMED2, TRIM27, PLK2, YBX1, TOE1, CAVIN1, SNRNP40, DYNLL1, HMGN4, NDEL1,
ARF4, CLNS1A, SNRPB, PCBP3, PLEKHB2, UBE2I, DDX21, GET1, TICAM1, DR1, SLC20A1, NMT1, MAMLD1, AGPS, LUZP1, NADK, RPL7, ALG8, GEM, EIF4A1, CBR1, FOXC1, KLK7, DNAJC8, ETV3,
ACTG1, EIF4EBP2, DDC, SNRPD3, IL1RN, STRAP, MAP3K5, GRB2, CAPN2, PRPF31, TFCP2, CBFB, TUBB, TNFRSF1B, TCEAL4, CA11, TNFAIP1, KDELR3, GLUD2, PTMA, GORASP2, GSTA4, RTF1, MCM6, PSMC4,
LAPTM4B, TIMP1, GALNT2, SPINT1, TMBIM6, TCP1, SFPQ, CSK, TNFRSF21, ASB1, IFNAR2, XPC, CDIPT, DEGS1, RNF14, ARF1, CELF1, MYC, BUD23, MYL12A, ANXA5, HNRNPK, HIRA, PRICKLE3, ACTL6A,
AQP3, GTF2B, TAF5, FAM32A, FHL2, PRPF4, PTPN1, SRSF8, FADS3, SPAG7, CDC123, MGLL, TRADD, SLC6A11, NBL1, NPTN, TMCO1, SLC25A44, RNPS1, SAR1A, RAN, S100A2, HNRNPA0, ITM2B, KDELR1,
PEX7, RPL37A, FBXO28, DDI2, TUBA1B, SORD, CREB3L1, MTAP, RAD23A, MAEA, PPP2CB, HSD17B4, SKP1, GDI1, FTL, DKK1, KRR1, SDC3, LYRM1, RER1, HDGF, RXYLT1, UQCRFS1, UMPS, FOXK2,
CKAP4, AGFG2, SNRPB2, SRPRA, SMNDC1, IST1, GALK2, UBE2D3, VPS72, UAP1, KLK10, MOGS, MED8, VAT1, MRPL3, RHOB, PARN, SLC31A1, B4GALT4, ESRRG, CASP2, BCL7A, H3-3B, NUFIP1, KRT13

Decreased expression (300):
FKBP15, FAM193A, RPL10A, PATZ1, SLC4A2, TM7SF2, DCTN3, CYP4F12, CNPPD1, NDUFS7, ADRA2C, TCTA, MLXIP, NDUFA7, TP53I3, NONO, STK25, INPP5E, RPS9, PCGF2, IQCK, COX4I1, MCF2L, POLR2G, LRBA,
POLR2J, USP13, EEF2, NUP214, SELENBP1, PARD6A, SOX3, TBC1D22A, CFD, ATXN10, CTDSPL, PRDX2, PSMD4, SHMT2, RPL14, LIPE, GJB1, BAG6, MRPL40, ARSL, ATG9A, PC, RPL24, BCKDHA, HUWE1,
SLC9A1, CLDN14, NPC2, FAAH, TIMM44, DNAL4, ETHE1, PFKL, CSF1, GSTM5, TIMM17B, CADM4, RPS15A, PRPF8, DHCR24, IVNS1ABP, SH3BP5, POLR3C, PRKDC, RNF187, MAPK8IP2, MAP3K3, NCOR2, OXA1L, VPS39,
RPS6, TAF6L, RPL3, EIF4B, CKB, PFDN5, EEF1D, AHNAK, PTPA, TNNT1, MEF2D, GLG1, VPS8, DARS1, ADCY2, TBCD, POLR2A, POFUT2, RAB13, BIN1, PIK3C2B, TBCB, LTA4H, FLOT2, SBSPON,
RPS5, GCAT, CCT7, MOCS1, FDXR, SLC29A2, AP1G2, ABCA3, SDHA, PCSK6, ESRRA, MMP11, TRIM23, NUMB, ANXA6, CAPG, ZC3H4, DNM1, ALDOC, GCHFR, OS9, LPIN1, HIP1R, UPK1A, SIK3,
MYO9B, RPL35, RSL1D1, JAG2, ZNHIT3, BCAT2, TSC2, CAMP, SETDB1, MMACHC, BSCL2, ACP1, TADA3, MYOF, MTMR9, CDK2AP2, ELF2, NDUFV1, FOLR2, ZMYM3, DNPEP, UQCRH, PITPNM1, FAM107A, KAZN,
TNNC1, NDUFV2, TUFM, CSTB, CPSF4, PEX6, STX3, KAT6B, EPHB2, MMS19, TWF2, ACTN1, MPST, AP3D1, MT1G, CCT4, RGS3, MPI, MYO1D, STX8, HACL2, NDUFA6, CHD3, TOP6BL, CUL1,
WDR18, CCDC6, EFNA1, BUD31, HSD17B8, COX8A, SMARCD3, VARS1, OVOL2, ARHGEF4, NACA, SORBS3, IMPDH2, CDS2, DKK4, EIF3E, CRHR2, SMG5, UQCRC1, SKIC2, LRPPRC, SEC16A, GMPR, METAP1, HSD11B2,
ATP5PD, SUN2, MT1F, GSTO1, DNM2, NDST1, NME2, TEAD4, KDM1A, NAGA, CIZ1, TECR, MED20, HADHA, CLSTN1, PSMD9, TST, SMG7, HDAC1, SLC4A8, JAK1, TRIO, COQ9, PRKAR2B, SLC29A1,
DOLPP1, MMP24, PODXL, MAN2B2, FOLR1, DAG1, TYRO3, EPB41L2, GYS1, TOMM20, CGRRF1, RPL13, UVRAG, CYP2J2, LSS, ATP6V0E1, GRP, GRHPR, PREP, PSD4, MVP, PYGL, H6PD, ZNF230, UPK2,
DNMT1, ISLR, LMF2, MRPS27, PCBD1, DCAF11, ABCB6, HSF1, PPIE, ARHGEF5, AFG3L2, CRIP1, PLD2, DPYSL4, MGST3, SEC14L2, INTS1, PTPRK, RPS21, FANCC, MAN2A2, MT1H, PARP3, SGSM2, OLFML2A,
NEU1, TCF25, RPL32, ZFYVE26, IKZF1, SLC25A10, SULT2B1, SGSM3, RPS15, PHGDH, PIN1, RECQL4, WNT4, UQCRB, PPP6C, MLN, SEC14L1, IFITM2, DNAJB2, NHERF1, INHA, SHROOM2, MGMT, IGBP1, TELO2

Gene set: Protozoan Infection_Intestinal Epithelium_GSE2077
Study: GSE2077
Link: http://www.ncbi.nlm.nih.gov/geo/query/acc.cgi?acc=GSE2077
